Gene set: Cytoplasmic side of plasma membrane
Species: Homo sapiens
Database: Enrichr library Jensen COMPARTMENTS
Set type: proteins located in a subcellular compartment
Resource: http://compartments.jensenlab.org/

Genes (153):
ABL1, ABL2, ACP1, ALOX15, ASPSCR1, ATP2A2, ATP2B1, BIRC2, BLK, BMX, BTK, CACNB4, CARMIL2, CAV2, CD2, CDH1, CDK16, CHMP4A, CHMP4B, CHUK, CNR2, CSK, CYLD, CYTH1, CYTH3,
DAB2IP, DIABLO, DLG1, DLG4, DSG1, DTNA, ERRFI1, ESYT2, ESYT3, EXOC1, EZR, FARP1, FERMT2, FES, FGR, FRK, FYN, G6PD, GEM, GM2A, GNA12, GNA13, GNA14, GNA15, GNAI1,
GNAI2, GNAI3, GNAO1, GNAS, GNAT1, GNAT2, GNAT3, GNAZ, GNB1, GNB1L, GNG10, GNG11, GNG12, GNG13, GNG2, GNG3, GNG4, GNG5, GNG7, GNG8, GNGT1, GNGT2, HCK, HTRA2, IKBKB,
IQGAP1, ITK, JAK1, JAK2, JAK3, JUP, KCNAB1, KCNAB2, KCNIP1, KIT, KRAS, LCK, LDLRAP1, LYN, MAP2K2, MATK, MCF2L, MIEN1, MYZAP, NF1, NPHS2, NTSR1, PGM5, PKP4, PTEN,
PTK2, PTK2B, PTK6, PTP4A1, PTPN22, PTPN3, PTPN4, PTPN7, RAB21, RACGAP1, RASA1, RASA2, RASA3, RASA4, RASA4B, RASAL1, RASAL2, RASAL3, RGS1, RGS11, RGS2, RGS6, RGS7, RGS8, RGS9,
RHOA, RNF31, S100A6, SHROOM4, SNX18, SNX5, SNX9, SPTA1, SPTB, SRC, SRMS, STYK1, SYK, SYNGAP1, TEC, TGM3, TH, TIAM1, TNK1, TNK2, TRAF2, TRAF3, TRAF5, TRAF6, TXK,
TYK2, YES1, ZAP70
